# ethanolamine kinase activity

Organism: Schizosaccharomyces pombe
Source: Gene Ontology annotations
Aspect: molecular function
Evidence codes: IBA biological aspect of ancestor

Catalysis of the reaction: ATP + ethanolamine = ADP + 2 H+ + phosphoethanolamine.

Genes annotated directly (1):
- eki1 (choline kinase): enables, IBA

Identifier: GO:0004305
Parent terms: is a kinase activity; is a phosphotransferase activity, alcohol group as acceptor
